Organism: Homo sapiens
Source: Enrichr library ARCHS4 TFs Coexp
Set type: genes whose expression correlates most with the named gene across public RNA-seq samples
Resource: http://amp.pharm.mssm.edu/archs4

Genes (299):
AASS ABHD12B AC025335.1 ACVR2B ADAM7 ADGRG2 ADGRL1 AKIRIN1 ALDH7A1 ANKRD18CP ANKRD36 ANOS1 APELA ARG2 ARHGEF10 ARHGEF19 ARID3B ATP5MF ATP5MK ATRIP BEX3 BEX5 C13orf42 C6orf132 CACNG7
CAMK2N2 CARHSP1 CBS CBX2 CCDC152 CCDC184 CD24 CDC25A CEBPZ CECR2 CHEK1 CHRNE CHST8 CIB2 CLDN6 CLN8 CLPSL2 CNMD COL26A1 COX6A1 COX7C COXFA4 CRIPTO CRIPTO3 CTBP2
CTSV CYP2S1 DAQB-143M3.10 DEFB118 DEFB119 DHX33 DNMT3A DNMT3B DPPA4 DPYSL3 DRC5 ELSPBP1 EMX1 EPHA1 EPHX3 ERVMER34-1 ESRP1 EXD3 FAM124A FAM133B FAM222B FBN3 FGFR1 FIMP1 FKBP1B
FLVCR1 FOXD3 FSD1 FZD5 FZD7 GABRB3 GAP43 GDAP1L1 GINS1 GJA1 GJC1 GLB1L3 GOLGA2P2Y GPC4 GPR176 GRPR GTF2IP1 GULP1 H3-3A HELLS HES3 HHLA1 HMGB3 HNRNPD HSBP1
HSPE1 IGF2BP1 IGF2BP2 IGF2BP3 ITGA6 JADE1 JARID2 KCNK12 KDM5B KIAA0408 KLHDC7A KLRG2 KNOP1 KRTCAP3 L1TD1 LAMTOR5 LAPTM4B LARGE2 LARP7 LCN10 LCN12 LCN6 LCN8 LENG9 LIN28A
LINGO1 LOC102724560 LRCOL1 LRRK1 LRRN1 LSM2 MAD2L2 MALSU1 MAP2K6 MED19 MINDY2 MIS18A MMACHC MRPS21 MRPS26 MRS2 MSH2 MT-CO2 MTA3 MTND4P12 MTND6P3 MYH10 N4BP3 NALF2 NANOG
NASP NBR2 NDUFA3 NDUFA6 NDUFB4 NDUFS5 NDUFV3 NFATC2IP NKX1-2 NLGN4X NLN NR1I3 NSMCE3 NSUN5P2 OR7E12P OVCH2 P2RX2 PABPN1 PAICS PAICSP4 PALM3 PATE1 PAWR PCGF2 PFDN4
PHC1 PHC1P1 PLCXD1 PODXL POLR3G POLR3K POT1 POU2F1 POU5F1 PPT2-EGFL8 PRDM14 PRDX1 PRR23D1 PSIP1 PSMB6 PTMA PWWP2A QSER1 RASL11B RBFOX2 RBIS RBPMS RBPMS2 RCC2 RCOR2
RMI2 RNASE13 RND2 ROR1 RP11-12A20.4 RP11-182J1.14 RP11-216L13.16 RP11-240B13.2 RP11-330M2.4 RP11-341N2.5 RP11-382A20.3 RP11-430H12.2 RP11-478B9.2 RP11-555K2.2 RP11-795F19.5 RPL39L RPSAP41 RRAS2 RSPO4 RTF1 SALL2 SALL4 SBK1 SCGB3A2 SELENOW
SEM1 SEMA6A SEPHS1 SERBP1P3 SERF1B SEZ6L2 SFRP1 SFRP2 SINHCAF SLC16A1 SLC25A5P1 SLC7A3 SLIRP SMARCC1 SMPDL3B SNRPD1 SNRPF SNRPG SNRPGP14 SNRPN SOX12 SOX2 SOX21 SPAG11A SPAG11B
SPPL3 SSB SSBP3 STMN2 SYT6 TBCA TBX19 TCF7L1 TCF7L2 TCOF1 TDRP TEAD2 TEDDM1 TENT5B TERF1 TET1 TIMM13 TIMM8B TMA7 TMEM258 TMEM9 TPSG1 TPTEP1 TRIM24 TRIM71
TRIML2 TRPM5 TSSC2 TUNAR UBL5 UCHL1 UGP2 UQCC2 UQCR10 USP44 UTF1 VANGL2 VASH2 WDHD1 XPO6P1 XXBAC-BCX105D18.9 ZFHX2 ZFP42 ZIC2 ZIC3 ZIC5 ZMYND8 ZNF462 ZSCAN10

Gene set: FOXH1 human tf ARCHS4 coexpression
